Organism: Mus musculus
Source: RegNetwork

Targets (297):
1810055G02Rik, 5430402E10Rik, A530006G24Rik, Aak1, Abcg4, Actr3, Adamts10, Adgrl2, Adpgk, Ahnak, Aktip, Ankdd1b, Ankrd12, Ankrd52, Ano5, Ap3b1, Apbb2, Arhgef40, Arid1b, Arl13b, Arl8b, Arrdc4, Atp10b, Atp6v1g2, Atxn7,
Azin1, B230354K17Rik, B2m, B4galt3, BC013529, BC017158, BC025446, BC030336, BC048403, Bptf, Btf3, Cap2, Ccar1, Ccdc138, Ccdc47, Cd28, Cdc27, Cdk17, Cdk19, Cenpt, Cep135, Cep170, Chchd4, Chd9, Chl1,
Chmp5, Chn1, Chordc1, Clcn3, Clint1, Cltc, Cnga3, Col19a1, Cops4, Cox18, Cox6b1, Cox8a, Cpap, Creb1, Crlf3, Crtam, Csmd3, Cul2, Cul5, Cycs, Dbp, Dclk1, Dennd4c, Dmwd, Dnajc5,
Dnttip1, E130308A19Rik, E2f3, E330018D03Rik, Ehbp1, Elovl2, Eny2, Epc2, Epha4, Epha7, Epn2, Epx, Ewsr1, Fam171a1, Fam241b, Fam3c, Fam91a1, Fbxo22, Fbxo24, Fbxo48, Fbxw11, Fermt2, Fez2, Fgd2, Fgf7,
Fkbp15, Fntb, Foxo6, Foxp2, Gabpb1, Galnt1, Garem1, Gata3, Gbp10, Gls2, Gpatch8, Grb2, Grb7, Gvin-ps6, Hapln1, Hif1a, Hivep1, Hnrnpa1, Hnrnpa3, Hnrnpr, Hoxa1, Hoxa5, Hp1bp3, Hsd11b1, Ift70b,
Igsf5, Il12b, Ints2, Isl1, Itsn1, Jak2, Kcnv1, Kif16b, Klf12, Kmt2a, Kras, Krt25, Lamc1, Lrrc20, Lrrc58, Lsm11, Lyz3, Map3k1, Mapk8, Mark3, Mbnl1, Mcu, Med1, Med13, Med14,
Mettl15, Mier1, Mmd, Mn1, Mxi1, Nfib, Nfyb, Nipsnap1, Nr2f6, Nr3c1, Nsd1, Nucks1, Opn5, Osbpl3, Ostm1, Ovgp1, Paip1, Pak4, Patj, Pcbp2, Pccb, Pcdh11x, Pdk3, Pdzrn3, Phf20l1,
Pi4kb, Pik3cb, Plagl2, Plin2, Poglut1, Pold4, Ppfia1, Ppm1a, Ppp3r1, Pramel5, Prdm8, Prkcb, Prmt1, Prpf38b, Prr14l, Purg, Qki, Rab5if, Rad17, Rad9a, Rapgef6, Rc3h2, Rer1, Rfx7, Ric1,
Rmnd5a, Rnaseh2c, Rnf24, Rptor, Rraga, Rsbn1, Rtca, Rtl1, Ryr2, Sar1b, Scaf1, Scaf11, Scn1b, Scyl2, Sdf2, Sem1, Serbp1, Sesn3, Sfrp2, Sft2d2, Sfxn1, Slc17a5, Slc25a17, Slc30a9, Slfn5,
Snca, Sntg1, Snx11, Sox6, Sparc, Spmip4, Sprr2h, Srp54a, Srp54b, Srp54c, Srsf3, St8sia1, Stam, Stk40, Stmn4, Stox2, Strc, Strn3, Susd4, Syncrip, Synpr, Sypl1, Tardbp, Tas1r2, Tasor,
Tbc1d19, Tbc1d4, Tent4b, Terf2, Tet3, Tia1, Tmem164, Tmem216, Tmem260, Tmem33, Tmem50a, Tmx3, Tnfsf12, Tnrc6b, Tnrc6c, Top1, Triap1, Trim2, Trip12, Tshz2, Ttc13, Ttc5, Ttn, Ube2d2a, Ubr1,
Ubr3, Ubr5, Uck2, Ust, Utp4, Vkorc1l1, Vsig4, Wdr20, Wdr45b, Wtap, Xdh, Ythdf3, Ywhag, Zbtb34, Zbtb37, Zc2hc1b, Zc3h6, Zfhx4, Zfp704, Zfp710, Zmynd12, Zzz3

Regulator: mmu-miR-433-3p
